Term: uterus
Species: Rattus norvegicus
Database: TISSUES (Jensen lab), knowledge channel; confidence from 1 to 5
Description: An organ of the female mammal for containing and usually for nourishing the young during development previous to birth.
Identifier: BTO:0001424
Parent terms: is a internal female genital organ
Child terms with annotated genes: myometrium (1); uterine cervix (1)
Aspect: BrendaTissueOBO

Genes annotated directly: confidence 4, UniProtKB-RC (10):
Bdkrb2 Ccdc80 Ckb Cnksr3 Dnttip1 Fancc Gja1 Kcne1 Litaf Pcca

Further genes annotated to more specific terms (2):
Cacna1c, Igfbp1
